Organism: Homo sapiens
Source: Enrichr library BioPlex 2017
Set type: proteins that physically interact with the named protein or belong to its complex
Resource: http://bioplex.hms.harvard.edu/

Genes (13):
CLPX, SPG21, TRMT61B, FECH, MRM1, OXLD1, ECHS1, FDPS, FMC1, DNLZ, KLHL22, NDUFAB1, MRM3

Gene set: ATPAF2
